Organism: Homo sapiens
Source: Harmonizome dataset GO Biological Process Annotations 2015
Set type: biological process

Genes (6):
CCL19, DLG1, CCL21, PRF1, DOCK2, DOCK8

Gene set: immunological synapse formation
The formation of an area of close contact between a lymphocyte (T-, B-, or natural killer cell) and a target cell through the clustering of particular signaling and adhesion molecules and their associated membrane rafts on both the lymphocyte and target cell, which facilitates activation of the lymphocyte, transfer of membrane from the target cell to the lymphocyte, and in some situations killing of the target cell through release of secretory granules and/or death-pathway ligand-receptor interaction. (Gene Ontology, GO_0001771)
Link: http://amigo.geneontology.org/amigo/term/GO:0001771
